Organism: Saccharomyces cerevisiae S288C
Source: Alliance of Genome Resources disease annotations
Evidence codes: IEA electronic annotation; ISS sequence or structural similarity

Associated genes (2):
- RTG3 (Rtg3p): implicated via orthology, IEA based on MITF (Hsa)
- CYC3 (holocytochrome c synthase CYC3): implicated, ISS based on HCCS (Hsa) PMID:11827457; ISS based on HCCS (Hsa) PMID:17033964 | implicated via orthology, IEA based on HCCS (Hsa), Hccs (Mmu)

Further genes annotated to more specific terms (10):
- ABF2 (DNA-binding protein ABF2)
- ALD2 (aldehyde dehydrogenase (NAD(+)) ALD2)
- ALD3 (aldehyde dehydrogenase (NAD(+)) ALD3)
- ALD4 (aldehyde dehydrogenase (NADP(+)) ALD4)
- ALD5 (aldehyde dehydrogenase (NAD(P)(+)) ALD5)
- ALD6 (aldehyde dehydrogenase (NADP(+)) ALD6)
- ARD1 (peptide alpha-N-acetyltransferase complex A subunit ARD1)
- HDA1 (histone deacetylase HDA1)
- NHP6A (high-mobility group nucleosome-binding protein)
- YHP1 (Yhp1p)

Disease: microphthalmia
An eye disease where one or both eyeballs are abnormally small.
Identifier: DOID:10629
Synonyms: anophthalmia/microphthalmia; microphthalmos
Parent terms: is a eye disease; is a Eye Abnormalities
Child terms with annotated genes: syndromic microphthalmia (5); isolated microphthalmia (6); frontonasal dysplasia 3 (1); chondrodysplasia with platyspondyly, distinctive brachydactyly, hydrocephaly, and microphthalmia (1)
